# regulation of synaptic vesicle recycling

Organism: Mus musculus
Source: Gene Ontology annotations
Aspect: biological process
Evidence codes: ISO sequence orthology

Any process that modulates the frequency, rate or extent of synaptic vesicle recycling.

Genes annotated directly (2):
- Fgf14 (fibroblast growth factor 14): acts upstream of or within, ISO
- Vamp2 (vesicle-associated membrane protein 2): involved in, ISO

Further genes annotated to more specific terms (44):
Ppp3cb, Ap2m1, Actb, Scamp5, Snx9, Syt7, Arpc3, Calm1, Synj1, Cxadr, Pclo, Cyfip1, Snap91, Tor1a, Kcnc3, Picalm, Mylk, Mff, Bcl2l1, Rock1, Rac1, Dnm1, Syt11, Sh3gl1, Vamp4,
Prkn, Calm2, Slc17a7, Plaa, Park7, Dgkq, Ophn1, Pip5k1c, Abca13, Dnm3, Actg1, Calm3, Btbd9, Ppp3cc, Lrrk2, Nlgn1, Stx1b, Gripap1, Dnm1l

Identifier: GO:1903421
Parent terms: is a regulation of transport
Regulates: regulates synaptic vesicle recycling
Child terms with annotated genes: regulation of recycling endosome localization within postsynapse (1); regulation of synaptic vesicle endocytosis (37); negative regulation of synaptic vesicle recycling (3); positive regulation of synaptic vesicle recycling (17)
